Organism: Arabidopsis thaliana
Source: miEAA, GO Annotations indirect mature

microRNAs (4):
ath-miR163, ath-miR774a, ath-miR842, ath-miR863-3p

microRNA set: cellular component (GO:0005575)
